Set: Motor Cortex-cluster-RORB+ RTKN2+ Layer 2-3 Glutamatergic Neuron
Species: Homo sapiens
Database: Enrichr library Azimuth 2023
Set type: marker genes of a cell type
Resource: https://azimuth.hubmapconsortium.org/

Genes (9):
- COL5A2 (collagen type V alpha 2 chain)
- EPHA6 (EPH receptor A6)
- GALNT13 (polypeptide N-acetylgalactosaminyltransferase 13)
- ROBO1 (roundabout guidance receptor 1)
- RORB (RAR related orphan receptor B)
- RTKN2 (rhotekin 2)
- SCHLAP1 (SWI/SNF complex antagonist associated with prostate cancer 1)
- STXBP6 (syntaxin binding protein 6)
- ZBTB7C (zinc finger and BTB domain containing 7C)
